Organism: Drosophila melanogaster
Source: FlyBase phenotype annotations (phenotypic class, or the anatomical structure affected)

Genes whose perturbation gives this phenotype (1):
- CadN (Cadherin-N): CadN<M19> (somatic clone) PMID:15066265

Phenotype: antennal lobe glomerulus DL3
Dorso-lateral glomerulus of the adult antennal lobe. It lies at the dorsal tip of the antennal lobe dorsomedial to glomerulus DA1.
Identifier: FBbt:00003964
Synonyms: antennal glomerulus DL3
Parent terms: is a adult olfactory antennal lobe glomerulus
